SCABER
Homo sapiens, Harmonizome dataset CCLE Cell Line Gene Mutation Profiles

Set type: cell line
Association: gene-cell line associations by mutation of gene in cell line
Measurement: gene mutation by hybrid capture sequencing

Genes (98):
ADAM28, ADCK1, ADGRG4, AFDN, AKAP12, AKAP9, ALPK1, ARFGEF1, ASPH, AURKC, AXL, BCR, BRSK2, CEP43, CILK1, CIT, CNTRL, CREB3L2, DCLK3, DGKB, DNAH8, DYRK1A, EDN1, EPHA5, EPHB6,
ETV1, FBN2, FGFR2, FGFR3, FLI1, FLNA, GLG1, GRAMD1B, GRIA3, GUCY2C, HNF1B, HSP90B1, ILK, ITPR2, JAZF1, KIAA1549, LRP1B, MAML3, MAP3K1, MAP3K14, MAP4K2, MCL1, MECOM, MELK, MRE11,
MTMR11, NCAM1, NCOA3, NFKB1, NLRP10, NOTCH4, NR1H2, NUMA1, NUP214, NUTM1, PAX3, PDE4DIP, PDK2, PGR, PIK3C2G, PIK3R1, PNCK, PRKDC, PRP4K, RARG, RASGRF1, RECQL4, RELA, SIX4, SPTAN1,
STAT1, TAOK3, TCF21, TCF3, TGFB2, TGFBR2, TLK1, TMEM123, TP53, TP63, TRIM24, TRIM33, TRIP11, TRPM8, TSSK3, TSSK4, TTBK1, TTN, VEGFC, WHR1, WNK4, XPC, ZNF608
